Organism: Homo sapiens
Source: Human Phenotype Ontology gene annotations

Genes with this phenotype in their diseases (4):
- TET2 (tet methylcytosine dioxygenase 2): Systemic mastocytosis with associated hematologic neoplasm (ORPHA:98849, occasional)
- KIT (KIT proto-oncogene, receptor tyrosine kinase): Systemic mastocytosis with associated hematologic neoplasm (ORPHA:98849, occasional)
- SRSF2 (serine and arginine rich splicing factor 2): Systemic mastocytosis with associated hematologic neoplasm (ORPHA:98849, occasional)
- ASXL1 (ASXL transcriptional regulator 1): Systemic mastocytosis with associated hematologic neoplasm (ORPHA:98849, occasional)

Phenotype: Chronic myelomonocytic leukemia
A myelodysplastic/myeloproliferative neoplasm which is characterized by persistent monocytosis, absence of a Philadelphia chromosome and BCR/ABL fusion gene, fewer than 20 percent blasts in the bone marrow and blood, myelodysplasia, and absence of PDGFRA or PDGFRB rearrangement.
Identifier: HP:0012325
Synonyms: Chronic myelomonocytic leukaemia
Parent terms: is a Myeloid leukemia
